Organism: Saccharomyces cerevisiae S288C
Source: Gene Ontology annotations
Aspect: biological process
Evidence codes: IMP mutant phenotype

Genes annotated directly (2):
- RCR1 (Rcr1p): involved in, IMP PMID:15590673
- NCW2 (Ncw2p): acts upstream of or within, IMP (occurs in cellular bud scar) PMID:33945065

GO term: chitin localization
A process in which chitin is transported to, or maintained in, a specific location.
Identifier: GO:0006033
Synonyms: chitin localisation; establishment and maintenance of chitin localization
Parent terms: is a polysaccharide localization
